GO term: DNA repair-dependent chromatin remodeling
Species: Bos taurus
Database: Gene Ontology annotations
Description: A chromatin remodeling process that allows DNA repair enzyme to access genomic DNA and repair DNA lesions.
Identifier: GO:0140861
Synonyms: DNA damage-dependent chromatin remodelling
Parent terms: is a chromatin remodeling; part of DNA damage response
Aspect: biological process
Evidence codes: IBA biological aspect of ancestor; IEA electronic annotation; ISS sequence or structural similarity

Genes annotated directly (5):
- BRCC3 (BRCA1/BRCA2-containing complex subunit 3): involved in, ISS; IEA
- HPF1 (histone PARylation factor 1): involved in, ISS; IBA
- BABAM1 (BRISC and BRCA1 A complex member 1): involved in, IEA; ISS
- SIRT7 (sirtuin 7): involved in, ISS; IBA; IEA
- UIMC1 (ubiquitin interaction motif containing 1): involved in, IBA; IEA

Genes annotated directly: involved in, IEA (13):
HDGFL2, EP300, PCNA, DTX3L, ASF1A, KDM1A, KAT5, USP3, HDAC3, PHF1, CTPS1, PARP2, SIRT1

Genes annotated directly: involved in, ISS (4):
APLF, RNF168, RNF8, TRIP12
